# sulfurtransferase activity

Organism: Homo sapiens
Source: Gene Ontology annotations
Aspect: molecular function
Evidence codes: IBA biological aspect of ancestor; IDA direct assay; IEA electronic annotation; IMP mutant phenotype; TAS traceable author statement

Catalysis of the transfer of sulfur atoms from one compound (donor) to another (acceptor).

Genes annotated directly (6):
- CTU2 (cytosolic thiouridylase subunit 2): enables, IBA
- LIAS (lipoic acid synthetase): enables, IEA
- TRMU (tRNA mitochondrial 2-thiouridylase): enables, IEA
- MPST (mercaptopyruvate sulfurtransferase): enables, TAS; IEA
- TST (thiosulfate sulfurtransferase): enables, IEA; IBA
- MOCS3 (molybdenum cofactor synthesis 3): enables, IDA PMID:15910006; IMP PMID:17459099; IDA PMID:18650437; IDA PMID:19017811; 1 more

Further genes annotated to more specific terms (4):
MOCOS, MOCS2, NFS1, TSTD1

Identifier: GO:0016783
Synonyms: sulphurtransferase activity
Parent terms: is a transferase activity, transferring sulphur-containing groups
Child terms with annotated genes: thiosulfate-cyanide sulfurtransferase activity (3); molybdenum cofactor sulfurtransferase activity (1); 3-mercaptopyruvate sulfurtransferase activity (1); lipoate synthase activity (1); molybdopterin synthase activity (1); cysteine desulfurase activity (1); thiosulfate-thiol sulfurtransferase activity (1); molybdopterin-synthase sulfurtransferase activity (1); tRNA-5-taurinomethyluridine 2-sulfurtransferase activity (1)
